Organism: Homo sapiens
Source: miEAA, KEGG mature

microRNAs (378):
hsa-miR-2115-3p, hsa-miR-4476, hsa-miR-30e-3p, hsa-miR-593-3p, hsa-miR-651-5p, hsa-miR-1247-3p, hsa-miR-1253, hsa-miR-6516-5p, hsa-miR-6808-5p, hsa-miR-6769a-5p, hsa-miR-28-3p, hsa-miR-519d-3p, hsa-miR-93-5p, hsa-miR-130b-3p, hsa-miR-1303, hsa-miR-3926, hsa-miR-4736, hsa-miR-3612, hsa-miR-4772-5p, hsa-miR-4423-5p, hsa-miR-7157-5p, hsa-miR-6086, hsa-miR-365b-3p, hsa-miR-526b-3p, hsa-miR-6499-3p,
hsa-miR-18a-5p, hsa-miR-4665-3p, hsa-miR-6795-5p, hsa-miR-548av-3p, hsa-miR-6881-3p, hsa-miR-6780a-3p, hsa-miR-27b-3p, hsa-miR-338-3p, hsa-miR-92b-5p, hsa-miR-887-5p, hsa-miR-2467-3p, hsa-miR-7111-3p, hsa-miR-6891-5p, hsa-miR-5589-5p, hsa-miR-3173-3p, hsa-miR-371b-5p, hsa-miR-4310, hsa-miR-4524a-3p, hsa-miR-302e, hsa-miR-153-5p, hsa-miR-6771-3p, hsa-miR-186-3p, hsa-miR-4731-5p, hsa-miR-4519, hsa-miR-3131,
hsa-miR-491-5p, hsa-miR-1910-5p, hsa-miR-922, hsa-miR-3652, hsa-miR-8063, hsa-miR-148a-3p, hsa-miR-3606-3p, hsa-miR-15a-5p, hsa-miR-449b-5p, hsa-miR-17-5p, hsa-miR-3919, hsa-miR-607, hsa-miR-5010-3p, hsa-miR-6796-5p, hsa-miR-1293, hsa-miR-6832-3p, hsa-miR-4711-5p, hsa-miR-2116-3p, hsa-miR-3122, hsa-miR-24-3p, hsa-miR-106b-5p, hsa-miR-4483, hsa-miR-92b-3p, hsa-miR-3166, hsa-miR-6890-3p,
hsa-miR-642a-5p, hsa-miR-450a-1-3p, hsa-miR-514b-5p, hsa-miR-6842-5p, hsa-miR-4447, hsa-miR-18a-3p, hsa-miR-154-5p, hsa-miR-18b-5p, hsa-miR-5680, hsa-miR-665, hsa-miR-6764-5p, hsa-miR-218-5p, hsa-miR-16-5p, hsa-miR-373-3p, hsa-miR-5196-3p, hsa-miR-32-5p, hsa-miR-6510-3p, hsa-miR-6884-5p, hsa-miR-6756-5p, hsa-miR-4421, hsa-miR-383-3p, hsa-miR-5699-3p, hsa-miR-5089-5p, hsa-miR-4735-3p, hsa-miR-339-5p,
hsa-miR-6809-3p, hsa-miR-3672, hsa-miR-302d-3p, hsa-miR-877-3p, hsa-miR-4698, hsa-miR-326, hsa-miR-1225-3p, hsa-miR-1207-5p, hsa-miR-4472, hsa-miR-335-5p, hsa-miR-500a-3p, hsa-miR-302b-3p, hsa-miR-99b-5p, hsa-miR-4284, hsa-miR-152-3p, hsa-miR-383-5p, hsa-miR-1267, hsa-miR-194-3p, hsa-miR-6844, hsa-miR-128-3p, hsa-miR-512-5p, hsa-miR-6769b-5p, hsa-miR-7110-5p, hsa-miR-4793-5p, hsa-miR-4659b-3p,
hsa-miR-146b-5p, hsa-miR-6134, hsa-miR-4692, hsa-miR-6818-5p, hsa-miR-181a-5p, hsa-miR-5690, hsa-miR-548ba, hsa-miR-4328, hsa-miR-3913-5p, hsa-miR-10b-5p, hsa-miR-6787-3p, hsa-miR-4695-5p, hsa-miR-7977, hsa-miR-216a-5p, hsa-miR-4709-3p, hsa-miR-7109-5p, hsa-miR-6752-5p, hsa-miR-873-5p, hsa-miR-371a-5p, hsa-miR-335-3p, hsa-miR-6807-5p, hsa-miR-195-5p, hsa-miR-34a-5p, hsa-miR-7855-5p, hsa-miR-10a-5p,
hsa-miR-4763-3p, hsa-miR-27a-3p, hsa-miR-1207-3p, hsa-miR-3123, hsa-miR-1236-3p, hsa-miR-2115-5p, hsa-miR-372-5p, hsa-miR-455-3p, hsa-miR-15b-5p, hsa-miR-6864-3p, hsa-miR-302f, hsa-miR-595, hsa-miR-4430, hsa-miR-4282, hsa-miR-615-3p, hsa-miR-6895-3p, hsa-miR-548au-3p, hsa-miR-6891-3p, hsa-miR-6736-3p, hsa-miR-6840-3p, hsa-miR-6771-5p, hsa-miR-6847-5p, hsa-miR-4762-3p, hsa-miR-1288-5p, hsa-miR-3929,
hsa-miR-3151-5p, hsa-miR-183-5p, hsa-miR-6885-3p, hsa-miR-1304-3p, hsa-miR-3675-3p, hsa-miR-7162-5p, hsa-miR-6515-3p, hsa-miR-873-3p, hsa-miR-4662a-5p, hsa-miR-6870-3p, hsa-miR-1915-3p, hsa-miR-30a-3p, hsa-miR-520h, hsa-miR-520b-3p, hsa-miR-548c-3p, hsa-miR-20a-5p, hsa-miR-6732-3p, hsa-miR-4649-3p, hsa-miR-4738-3p, hsa-miR-6511a-5p, hsa-miR-192-3p, hsa-miR-570-5p, hsa-miR-125a-5p, hsa-miR-3120-3p, hsa-miR-6805-3p,
hsa-miR-30a-5p, hsa-miR-6859-5p, hsa-miR-1199-5p, hsa-miR-1909-3p, hsa-miR-3065-3p, hsa-let-7b-5p, hsa-miR-5588-3p, hsa-miR-4433a-3p, hsa-miR-342-3p, hsa-miR-132-3p, hsa-miR-1910-3p, hsa-miR-1272, hsa-miR-7112-5p, hsa-miR-365a-3p, hsa-miR-6835-5p, hsa-miR-4750-3p, hsa-miR-520c-3p, hsa-miR-367-5p, hsa-miR-6513-5p, hsa-miR-186-5p, hsa-miR-520g-3p, hsa-miR-3125, hsa-miR-548v, hsa-miR-5691, hsa-miR-4663,
hsa-miR-1827, hsa-miR-1234-3p, hsa-miR-6766-5p, hsa-miR-627-3p, hsa-miR-6887-5p, hsa-miR-5196-5p, hsa-miR-548ai, hsa-miR-2114-5p, hsa-miR-5692a, hsa-miR-6889-3p, hsa-miR-6751-5p, hsa-miR-130a-3p, hsa-miR-1468-3p, hsa-miR-377-5p, hsa-miR-6885-5p, hsa-miR-1296-3p, hsa-miR-6778-3p, hsa-miR-622, hsa-miR-4684-5p, hsa-miR-4768-5p, hsa-miR-6728-3p, hsa-miR-516b-3p, hsa-miR-34c-5p, hsa-miR-4797-5p, hsa-miR-1305,
hsa-miR-8083, hsa-miR-516a-3p, hsa-miR-636, hsa-miR-520f-3p, hsa-miR-6818-3p, hsa-miR-155-5p, hsa-miR-548p, hsa-miR-6507-5p, hsa-miR-6833-3p, hsa-miR-26b-5p, hsa-miR-92a-3p, hsa-miR-4661-5p, hsa-miR-6509-5p, hsa-miR-548m, hsa-miR-6746-5p, hsa-miR-30d-3p, hsa-miR-6751-3p, hsa-miR-4726-3p, hsa-miR-7114-3p, hsa-miR-3667-3p, hsa-miR-129-5p, hsa-miR-513c-5p, hsa-miR-4257, hsa-miR-4691-3p, hsa-miR-616-5p,
hsa-miR-4474-3p, hsa-miR-3613-3p, hsa-miR-6783-5p, hsa-miR-223-5p, hsa-miR-6506-5p, hsa-miR-4295, hsa-miR-6849-3p, hsa-miR-940, hsa-miR-449a, hsa-miR-548ag, hsa-miR-8055, hsa-miR-5004-3p, hsa-miR-6803-5p, hsa-miR-8067, hsa-miR-4768-3p, hsa-miR-5007-5p, hsa-miR-449c-5p, hsa-miR-6888-3p, hsa-miR-513a-3p, hsa-miR-520e-3p, hsa-miR-545-3p, hsa-miR-331-3p, hsa-miR-520d-3p, hsa-miR-3120-5p, hsa-miR-513c-3p,
hsa-miR-4772-3p, hsa-miR-6794-3p, hsa-miR-6508-5p, hsa-miR-216b-5p, hsa-miR-219b-3p, hsa-miR-4514, hsa-miR-4252, hsa-miR-5683, hsa-miR-520a-3p, hsa-miR-6893-5p, hsa-miR-4256, hsa-miR-6804-3p, hsa-miR-372-3p, hsa-miR-373-5p, hsa-miR-148b-3p, hsa-miR-7107-5p, hsa-miR-6721-5p, hsa-miR-6876-5p, hsa-miR-6770-5p, hsa-miR-6788-3p, hsa-miR-106a-5p, hsa-miR-3165, hsa-miR-345-5p, hsa-miR-6734-3p, hsa-miR-4435,
hsa-miR-4755-3p, hsa-miR-6742-5p, hsa-miR-328-5p, hsa-miR-512-3p, hsa-miR-124-3p, hsa-miR-1180-5p, hsa-miR-147a, hsa-miR-619-5p, hsa-miR-574-5p, hsa-miR-4639-3p, hsa-miR-125b-5p, hsa-miR-4747-5p, hsa-miR-6867-5p, hsa-miR-423-3p, hsa-miR-6800-3p, hsa-miR-6501-5p, hsa-miR-3157-5p, hsa-miR-301a-3p, hsa-miR-3916, hsa-miR-454-3p, hsa-miR-363-5p, hsa-miR-302c-3p, hsa-miR-6748-5p, hsa-miR-744-3p, hsa-miR-580-3p,
hsa-miR-485-5p, hsa-miR-4522, hsa-miR-650, hsa-miR-3160-5p, hsa-miR-301b-3p, hsa-miR-4753-3p, hsa-miR-4478, hsa-miR-3666, hsa-miR-6823-3p, hsa-miR-4659a-3p, hsa-miR-1233-3p, hsa-miR-766-5p, hsa-miR-611, hsa-miR-20b-5p, hsa-miR-1228-3p, hsa-miR-302a-3p, hsa-miR-6745, hsa-miR-324-3p, hsa-miR-7160-5p, hsa-miR-548s, hsa-miR-513a-5p, hsa-miR-6722-3p, hsa-miR-3190-5p, hsa-miR-4428, hsa-miR-6072,
hsa-miR-150-5p, hsa-miR-3664-5p, hsa-miR-3664-3p

microRNA set: alpha-Linolenic acid metabolism
